Curated Gene Ontology annotations of one organism
Evidence codes: ISS sequence or structural similarity

mitochondrial inner membrane (cellular component, GO:0005743)
- MT-CYB (Cytochrome b): located in, ISS

Organism: Echimys chrysurus
